# Hammer toe (acquired)

Organism: Homo sapiens
Source: Enrichr library PheWeb 2019
Set type: genes mapped to variants associated with a trait
Resource: http://pheweb.sph.umich.edu/

Genes (20):
- MCTP2 (multiple C2 and transmembrane domain containing 2)
- EYS (EGF-like photoreceptor maintenance factor)
- ELL2 (elongation factor for RNA polymerase II 2)
- MIPOL1 (mirror-image polydactyly 1)
- MC4R (melanocortin 4 receptor)
- LMAN1 (lectin, mannose binding 1)
- RGPD3 (RANBP2 like and GRIP domain containing 3)
- SPECC1 (sperm antigen with calponin homology and coiled-coil domains 1)
- CCBE1 (collagen and calcium binding EGF domains 1)
- MAGI1 (membrane associated guanylate kinase, WW and PDZ domain containing 1)
- SLC1A6 (solute carrier family 1 member 6)
- ADRB2 (adrenoceptor beta 2)
- NCK2 (NCK adaptor protein 2)
- AL445989.1
- NTRK2 (neurotrophic receptor tyrosine kinase 2)
- KCNMA1 (potassium calcium-activated channel subfamily M alpha 1)
- PLCH1 (phospholipase C eta 1)
- FOXF2 (forkhead box F2)
- CDH20 (cadherin 20)
- KCNN2 (potassium calcium-activated channel subfamily N member 2)
